# triterpenoid biosynthetic process

Organism: Candida dubliniensis CD36
Source: Gene Ontology annotations
Aspect: biological process
Evidence codes: IEA electronic annotation

The chemical reactions and pathways resulting in the formation of triterpenoid compounds, terpenoids with six isoprene units.

Genes annotated directly (1):
- ERG7 (lanosterol synthase): acts upstream of or within, IEA

Identifier: GO:0016104
Synonyms: triterpenoid anabolism; triterpenoid biosynthesis; triterpenoid formation; triterpenoid synthesis
Parent terms: is a triterpenoid metabolic process; is a terpenoid biosynthetic process
